iris stroma hypoplasia
Mus musculus, Mouse Genome Informatics, Mammalian Phenotype annotations of single-gene genotypes

decrease in the number of normal cells in normal arrangement in the iris stroma, typically resulting in decreased size

Identifier: MP:0006230
Synonyms: hypoplastic iris stroma
Parent terms: is a abnormal iris stroma morphology; is a iris hypoplasia

Genes whose perturbation gives this phenotype (4):
- Foxc1 (forkhead box C1): Foxc1<tm1Blh>/Foxc1<+> PMID:10767326
- Lgr4 (leucine-rich repeat-containing G protein-coupled receptor 4): Lgr4<Gt(LST020)Byg>/Lgr4<Gt(LST020)Byg> PMID:18424556
- Foxc2 (forkhead box C2): Foxc2<tm1Blh>/Foxc2<+> PMID:10767326
- Lmx1b (LIM homeobox transcription factor 1 beta): Lmx1b<tm1Rjo>/Lmx1b<tm1Rjo> PMID:20568247
